Interleukin 13 receptor alpha-2 (IL13RA2)
Therapeutic Target Database, clinical trial target

Gene: IL13RA2
Synonyms: Interleukin-13-binding protein; Interleukin-13 receptor subunit alpha-2; Interleukin-13 binding protein; IL-13RA2; IL-13R-alpha-2; IL-13R subunit alpha-2; IL-13R alpha-2 chain; IL-13 receptor subunit alpha-2; CD213a2
Class: Cytokine receptor
Function: Binds as a monomer with high affinity to interleukin-13 (IL13), but not to interleukin-4 (IL4).

Drugs by highest clinical status
Phase 3: ICT-107
Phase 2: ABT-308 (antagonist)
Phase 1: MB-101 (immunomodulator)
